# RED BLOOD CELL FATTY ACID LEVELS

Organism: Homo sapiens
Source: Enrichr library GWAS Catalog 2025
Set type: genes mapped to variants associated with a trait
Resource: https://www.ebi.ac.uk/gwas

Genes (17):
- FADS3 (fatty acid desaturase 3)
- PCOLCE2 (procollagen C-endopeptidase enhancer 2)
- TRIM58 (tripartite motif containing 58)
- C1S (complement C1s)
- MYRF (myelin regulatory factor)
- RAB3IL1 (RAB3A interacting protein like 1)
- FEN1 (flap structure-specific endonuclease 1)
- FADS2 (fatty acid desaturase 2)
- BEST1 (bestrophin 1)
- DAGLA (diacylglycerol lipase alpha)
- PTPN6 (protein tyrosine phosphatase non-receptor type 6)
- PHB2 (prohibitin 2)
- TMEM258 (transmembrane protein 258)
- FADS1 (fatty acid desaturase 1)
- LPCAT3 (lysophosphatidylcholine acyltransferase 3)
- ELOVL2 (ELOVL fatty acid elongase 2)
- SYCP2L (synaptonemal complex protein 2 like)
